# PMC7857731-elife-63093-supp5.xlsx-ECMdegs-MITF-X6 Vs EVSkMel28-Unnamed 1 MITF

Organism: Homo sapiens
Source: Enrichr library Rummagene transcription factors
Set type: gene sets mined from supplementary tables of open-access papers
Resource: https://rummagene.com/

Genes (187):
ADAM19, ADAM9, AKT3, ANGPT1, ANTXR1, APOD, APP, ARHGAP35, ARHGAP5, ARSB, ART3, B3GALT1, B3GALT2, B3GAT1, B3GNT5, B4GALT4, BCL6, BPNT2, C1GALT1C1, CASK, CAV1, CAV2, CD44, CDK6, CHPF2,
CHST2, CHST5, CHST6, CHST7, CHSY1, CLASP1, COL11A1, COL16A1, COL18A1, COL27A1, COL4A1, COL4A2, COL5A1, CSGALNACT1, CSPG4, CSPG5, CTBS, CTSL, CTSV, DAG1, DDR2, DOCK5, EDIL3, EMILIN1, EMP2,
EPHA3, EPHB1, EPHB3, ERO1B, EXT2, EXTL1, EXTL2, FERMT2, FGF2, FLT1, FOXC1, FREM1, FSCN1, FURIN, FUT8, FZD4, FZD7, GALNT10, GALNT2, GALNT7, GBP1, GBP2, GBP3, GFPT2, GNS,
GPC1, GPC3, GPC4, GPC6, GSK3B, GXYLT2, HAPLN1, HAS3, HEXB, HPN, HPSE, HS3ST1, HS6ST2, HSPG2, HTRA1, ICAM1, ICAM5, ID1, IGF1R, IL15, ITGA1, ITGA10, ITGA2, ITGA3, ITGA5,
ITGA6, ITGA9, ITGB1, ITGB3, ITGB5, ITIH5, ITIH6, ITM2B, JAM2, LAMA4, LAMB1, LAMB3, LAMC1, LMAN1, LOXL2, LOXL3, LRP1, MACF1, MAN1A2, MAN2A2, MAPK8, MAPK9, MKLN1, MMP1, MMP15,
MMP16, MUC5B, MYL9, NDNF, NFKB1, OST4, OSTC, P4HA1, PAWR, PDGFC, PDGFD, PDGFRA, PGM3, PHLDA1, PIK3R1, POFUT1, POFUT2, POFUT4, POGLUT1, POMT2, PPM1F, PREX1, PRKCA, PXN, PXYLP1,
RAP1A, RECK, RPN1, RPN2, SCUBE3, SDC1, SDC2, SDC3, SDC4, SDF2, SERPINE1, SERPINH1, SGCE, SHC1, SHC4, SLK, SPARC, SPP1, ST3GAL1, ST3GAL2, ST8SIA1, ST8SIA5, STT3B, TET3, TGFB1,
THBS1, TIAM1, TIMP1, TIPARP, TMEM59, TNC, TNKS, UGGT1, UGGT2, VCAN, WARS1, ZYX

Study: PMC7857731
